# mitogen-activated protein kinase p38 binding (GO:0048273)

Organism: Mus musculus
Source: miEAA, GO Annotations indirect mature

microRNAs (18):
mmu-miR-106b-5p, mmu-miR-1192, mmu-miR-124-3p, mmu-miR-129-5p, mmu-miR-141-3p, mmu-miR-149-5p, mmu-miR-15a-5p, mmu-miR-17-5p, mmu-miR-200b-3p, mmu-miR-200c-3p, mmu-miR-20a-5p, mmu-miR-324-3p, mmu-miR-450a-5p, mmu-miR-466d-5p, mmu-miR-466i-5p, mmu-miR-466k, mmu-miR-466l-5p, mmu-miR-495-3p
